Exosome
Rattus norvegicus, miEAA, RNALocate mature

microRNAs (23):
- rno-miR-381-3p
- rno-miR-339-3p
- rno-miR-222-3p
- rno-miR-196c-5p
- rno-miR-347
- rno-miR-532-5p
- rno-miR-28-3p
- rno-miR-598-5p
- rno-miR-133b-3p
- rno-miR-224-5p
- rno-miR-27a-3p
- rno-miR-351-5p
- rno-miR-494-3p
- rno-miR-542-3p
- rno-miR-16-5p
- rno-miR-219a-1-3p
- rno-miR-345-3p
- rno-miR-1-3p
- rno-miR-207
- rno-miR-146b-5p
- rno-miR-34a-5p
- rno-miR-21-5p
- rno-miR-190b-5p
